Organism: Mus musculus
Source: miEAA, GO Annotations indirect mature

microRNAs (76):
mmu-miR-93-5p, mmu-miR-3072-3p, mmu-miR-106b-5p, mmu-miR-743b-3p, mmu-miR-129-5p, mmu-miR-743a-3p, mmu-miR-1192, mmu-miR-145a-5p, mmu-let-7b-5p, mmu-miR-362-3p, mmu-miR-125a-5p, mmu-miR-3473d, mmu-miR-541-5p, mmu-miR-3097-3p, mmu-miR-544-5p, mmu-miR-3059-5p, mmu-miR-495-3p, mmu-miR-466m-3p, mmu-miR-24-3p, mmu-miR-7b-5p, mmu-miR-199a-5p, mmu-miR-329-3p, mmu-miR-335-3p, mmu-miR-1983, mmu-miR-717,
mmu-miR-412-3p, mmu-miR-10a-5p, mmu-miR-324-3p, mmu-miR-669f-3p, mmu-miR-5135, mmu-miR-136-5p, mmu-miR-17-5p, mmu-miR-669m-3p, mmu-miR-20b-5p, mmu-miR-1195, mmu-miR-466a-3p, mmu-miR-669e-5p, mmu-miR-290a-3p, mmu-miR-466o-3p, mmu-miR-30e-5p, mmu-miR-101a-3p, mmu-miR-339-5p, mmu-miR-466i-3p, mmu-miR-340-5p, mmu-miR-20a-5p, mmu-miR-467f, mmu-miR-297b-3p, mmu-miR-466d-3p, mmu-miR-709, mmu-miR-292a-3p,
mmu-miR-467a-5p, mmu-miR-362-5p, mmu-miR-3082-5p, mmu-miR-694, mmu-miR-10b-5p, mmu-miR-674-5p, mmu-miR-3098-5p, mmu-miR-325-3p, mmu-miR-106a-5p, mmu-miR-1199-5p, mmu-miR-124-3p, mmu-miR-204-5p, mmu-miR-466e-3p, mmu-miR-467g, mmu-miR-450a-5p, mmu-miR-211-5p, mmu-miR-684, mmu-miR-466n-3p, mmu-miR-301b-3p, mmu-miR-298-5p, mmu-miR-224-5p, mmu-miR-3089-5p, mmu-miR-26a-5p, mmu-miR-706, mmu-miR-466f-3p,
mmu-miR-431-5p

microRNA set: peptidyl-threonine dephosphorylation (GO:0035970)
